er-mitochondrion membrane contact site
Homo sapiens, Harmonizome dataset COMPARTMENTS Text-mining Protein Localization Evidence Scores

A zone of apposition between endoplasmic-reticulum and mitochondrial membranes, structured by bridging complexes. These contact sites are thought to facilitate inter-organelle calcium and phospholipid exchange. (Gene Ontology, GO_0044233)

Set type: cellular component
Association: protein-cellular component associations from automated text-mining of biomedical literature
Measurement: association by text-mining

Genes (15):
- TEX2 (testis expressed 2)
- PDZD8 (PDZ domain containing 8)
- VPS39 (VPS39 subunit of HOPS complex)
- ESYT2 (extended synaptotagmin 2)
- BPIFA1 (BPI fold containing family A member 1)
- TOMM40 (translocase of outer mitochondrial membrane 40)
- TOB1 (transducer of ERBB2, 1)
- TOMM7 (translocase of outer mitochondrial membrane 7)
- RHOT1 (ras homolog family member T1)
- SLURP1 (secreted LY6/PLAUR domain containing 1)
- HMBS (hydroxymethylbilane synthase)
- SAMM50 (SAMM50 sorting and assembly machinery component)
- BPI (bactericidal permeability increasing protein)
- PLTP (phospholipid transfer protein)
- CETP (cholesteryl ester transfer protein)
